GOMF_HEXOKINASE_ACTIVITY
Homo sapiens, MSigDB 2026.2.Hs, GO molecular function

hexokinase activity

Exact source: GO:0004396

Members (6):
HK1, HKDC1, HK2, GCK, POMK, HK3
